microRNA set: Calcrl
Species: Mus musculus
Database: miEAA, miRTarBase mature

microRNAs (2):
- mmu-miR-3103-3p
- mmu-miR-692
